# oculocutaneous albinism type 8

Organism: Homo sapiens
Source: GenCC gene-disease validity submissions

Genes (1):
- DCT (dopachrome tautomerase): strong (autosomal recessive, Labcorp Genetics (formerly Invitae)) PMID:33100333 PMID:33959807; strong (autosomal recessive, PanelApp Australia) PMID:33100333; supportive (autosomal recessive, Orphanet) PMID:33100333

Identifier: MONDO:0030899
